# Calcification of falx cerebri

Organism: Homo sapiens
Source: Human Phenotype Ontology gene annotations

The presence of calcium deposition in the falx cerebri.

Genes with this phenotype in their diseases (7):
- ABCC6 (ATP binding cassette subfamily C member 6): pseudoxanthoma elasticum (OMIM:177850)
- COL11A1 (collagen type XI alpha 1 chain): Marshall syndrome (OMIM:154780)
- DDR2 (discoidin domain receptor tyrosine kinase 2): spondyloepimetaphyseal dysplasia-short limb-abnormal calcification syndrome (OMIM:271665)
- PTCH1 (patched 1): Monosomy 9q22.3 syndrome (ORPHA:77301, very frequent); Gorlin syndrome (ORPHA:377, frequent); basal cell nevus syndrome 1 (OMIM:109400)
- PTCH2 (patched 2): Gorlin syndrome (ORPHA:377, frequent)
- SUFU (SUFU negative regulator of hedgehog signaling): Gorlin syndrome (ORPHA:377, frequent); basal cell nevus syndrome 2 (OMIM:620343, 2/4)
- ZSWIM6 (zinc finger SWIM-type containing 6): acromelic frontonasal dysostosis (OMIM:603671, 3/4)

Identifier: HP:0005462
Parent terms: is a Cerebral calcification; is a Abnormality of the falx cerebri
